# CERS6

Organism: Homo sapiens
Source: miEAA, miRTarBase mature

microRNAs (13):
- hsa-miR-122b-3p
- hsa-miR-192-5p
- hsa-miR-21-3p
- hsa-miR-21-5p
- hsa-miR-3127-3p
- hsa-miR-425-5p
- hsa-miR-4762-5p
- hsa-miR-5088-3p
- hsa-miR-548c-3p
- hsa-miR-551b-5p
- hsa-miR-6511b-3p
- hsa-miR-6756-3p
- hsa-miR-7159-3p
